GO term: NAD+ synthase activity
Species: Mus musculus
Database: Gene Ontology annotations
Description: Catalysis of the reaction: deamido-NAD+ + NH4+ + ATP = AMP + diphosphate + NAD+ + H+.
Identifier: GO:0008795
Synonyms: NAD synthase (AMP-forming); NAD synthase activity
Parent terms: is a acid-ammonia (or amide) ligase activity
Aspect: molecular function
Evidence codes: ISO sequence orthology

Genes annotated directly (1):
- Nadsyn1 (NAD synthetase 1): enables, ISO PMID:12547821
